Gene set: Mismatch Repair
Species: Homo sapiens
Database: Harmonizome dataset Reactome Pathways 2014
Description: A system for the correction of errors in which an incorrect base, which cannot form hydrogen bonds with the corresponding base in the parent strand, is incorporated into the daughter strand. The mismatch repair system promotes genomic fidelity by repairing base-base mismatches, insertion-deletion loops and heterologies generated during DNA replication and recombination. (Gene Ontology, GO_0006298)
Link: http://www.reactome.org/PathwayBrowser/#/R-HSA-5358508
Set type: pathway

Genes (16):
APEX1, RPA2, EXO1, POLD3, MLH1, PCNA, RPA1, PMS2, MSH6, MSH3, POLD4, POLD2, MSH2, RPA3, LIG1, POLD1
